Organism: Homo sapiens
Source: Orphanet rare diseases and associated genes

Associated genes (1):
- CTLA4 (cytotoxic T-lymphocyte associated protein 4): disease-causing germline mutation(s), PMID:25213377

Disease: Autoimmune lymphoproliferative syndrome due to CTLA4 haploinsuffiency
A rare, primary immunodeficiency characterized by variable combination of enteropathy, hypogammaglobulinemia, recurrent respiratory infections, granulomatous lymphocytic interstitial lung disease, lymphocytic infiltration of non-lymphoid organs (intestine, lung, brain, bone marrow, kidney), autoimmune thrombocytopenia or neutropenia, autoimmune hemolytic anemia and lymphadenopathy.
Identifier: ORPHA:436159
Parent terms: is a Syndromic autoimmune enteropathy; is a Rare immune disease with inflammatory bowel disease; is a Inherited cancer-predisposing lymphoproliferative syndrome; is a Immunodeficiency syndrome with autoimmunity
